GO term: growth plate cartilage chondrocyte proliferation
Species: Homo sapiens
Database: Gene Ontology annotations
Description: The multiplication or reproduction of chondrocytes in a growing endochondral bone, resulting in the expansion of a cell population.
Identifier: GO:0003419
Parent terms: is a cell population proliferation; part of growth plate cartilage development
Aspect: biological process
Evidence codes: IEA electronic annotation; ISS sequence or structural similarity

Genes annotated directly (3):
- CER1 (cerberus 1, DAN family BMP antagonist): involved in, IEA; ISS PMID:19113921
- NPPC (natriuretic peptide C): involved in, ISS; IEA
- ATF2 (activating transcription factor 2): involved in, IEA
